Microcephaly (part 2 of 5)
Homo sapiens, Human Phenotype Ontology gene annotations

Head circumference below 2 standard deviations below the mean for age and gender.

Identifier: HP:0000252
Synonyms: Abnormally small cranium; Abnormally small skull; Decreased circumference of cranium; Decreased size of cranium; Decreased size of skull; Reduced head circumference
Parent terms: is a Aplasia/Hypoplasia of the cerebrum; is a Decreased head circumference
Child terms with annotated genes: Secondary microcephaly (230); Primary microcephaly (101)

Genes with this phenotype in their diseases, continued:
- DKC1: Hoyeraal-Hreidarsson syndrome (ORPHA:3322, very frequent); dyskeratosis congenita, X-linked (OMIM:305000)
- DLAT: pyruvate dehydrogenase E2 deficiency (OMIM:245348); Pyruvate dehydrogenase E2 deficiency (ORPHA:79244, occasional)
- DLD: Pyruvate dehydrogenase E3 deficiency (ORPHA:2394, occasional); pyruvate dehydrogenase E3 deficiency (OMIM:246900)
- DLK1 (delta like non-canonical Notch ligand 1): Kagami-Ogata syndrome due to paternal uniparental disomy of chromosome 14 (ORPHA:96334, occasional)
- DLL1: Septopreoptic holoprosencephaly (ORPHA:280195, occasional); neurodevelopmental disorder with nonspecific brain abnormalities and with or without seizures (OMIM:618709, 2/15); Semilobar holoprosencephaly (ORPHA:220386, frequent); 4 more
- DLL3: Autosomal recessive spondylocostal dysostosis (ORPHA:2311, occasional)
- DMXL2: Early infantile developmental and epileptic encephalopathy (ORPHA:1934, very rare)
- DNA2: Seckel syndrome (ORPHA:808, very frequent); Rothmund-Thomson syndrome type 4 (OMIM:620819, 5/7); Seckel syndrome 8 (OMIM:615807, 2/2)
- DNAAF4: primary ciliary dyskinesia 25 (OMIM:615482, 1/12)
- DNAJC21 (DnaJ heat shock protein family (Hsp40) member C21): bone marrow failure syndrome 3 (OMIM:617052, 2/4)
- DNAJC30: Williams syndrome (ORPHA:904, frequent)
- DNM1: Non-specific early-onset epileptic encephalopathy (ORPHA:442835, occasional)
- DNMT3A (DNA methyltransferase 3 alpha): Heyn-Sproul-Jackson syndrome (OMIM:618724, 3/3)
- DOCK6: Adams-Oliver syndrome 2 (OMIM:614219, 1/2)
- DOHH: neurodevelopmental disorder with microcephaly, cerebral atrophy, and visual impairment (OMIM:620066, 5/5)
- DONSON: Meier-Gorlin syndrome 10 (OMIM:621528, 7/7); microcephaly, short stature, and limb abnormalities (OMIM:617604, 29/29); microcephaly-micromelia syndrome (OMIM:251230, 2/2)
- DOT1L: Nil-Deshwar neurodevelopmental syndrome (OMIM:621265, 5/8)
- DPAGT1: DPAGT1-congenital disorder of glycosylation (OMIM:608093, 1/1); DPAGT1-CDG (ORPHA:86309, occasional)
- DPF2: Coffin-Siris syndrome (ORPHA:1465, very rare)
- DPH2: developmental delay with short stature, dysmorphic facial features, and sparse hair 2 (OMIM:620062, 2/3)
- DPP6: Autosomal dominant primary microcephaly (ORPHA:2514, very frequent); intellectual developmental disorder, autosomal dominant 33 (OMIM:616311, 6/6)
- DPYD: dihydropyrimidine dehydrogenase deficiency (OMIM:274270, 3/22); Dihydropyrimidine dehydrogenase deficiency (ORPHA:1675, occasional)
- DPYS: Dihydropyrimidinuria (ORPHA:38874, occasional); dihydropyrimidinuria (OMIM:222748, 3/20)
- DRG1: Tan-Almurshedi syndrome (OMIM:620641, 4/4)
- DSG1: severe dermatitis-multiple allergies-metabolic wasting syndrome (OMIM:615508, 2/3)
- DSTYK: hereditary spastic paraplegia 23 (OMIM:270750, 2/4)
- DTYMK: neurodegeneration, childhood-onset, with progressive microcephaly (OMIM:619847, 1/2)
- DYM: Dyggve-Melchior-Clausen disease (ORPHA:239, frequent); Dyggve-Melchior-Clausen disease (OMIM:223800, 1/2)
- DYNC1H1: cortical dysplasia, complex, with other brain malformations 13 (OMIM:614563, 3/8)
- DYNC1I2: neurodevelopmental disorder with microcephaly and structural brain anomalies (OMIM:618492, 5/5)
- DYRK1A (dual specificity tyrosine phosphorylation regulated kinase 1A): Intellectual disability syndrome due to a DYRK1A point mutation (ORPHA:464311, very frequent); DYRK1A-related intellectual disability syndrome due to 21q22.13q22.2 microdeletion (ORPHA:268261, frequent); DYRK1A-related intellectual disability syndrome (OMIM:614104, 17/17)
- EBF3: hypotonia, ataxia, and delayed development syndrome (OMIM:617330, 2/8); Distal deletion 10q syndrome (ORPHA:96148, occasional)
- EDC3: intellectual developmental disorder, autosomal recessive 50 (OMIM:616460, 2/2)
- EEF1A2: Non-specific early-onset epileptic encephalopathy (ORPHA:442835, occasional); autosomal dominant intellectual developmental disorder 38 (OMIM:616393, 2/2)
- EEFSEC: neurodevelopmental disorder with progressive spasticity and brain abnormalities (OMIM:621102, 1/1)
- EFEMP2: cutis laxa, autosomal recessive, type 1B (OMIM:614437, occasional)
- EFL1 (elongation factor like GTPase 1): Shwachman-Diamond syndrome 2 (OMIM:617941, 4/6)
- EFNB1: Craniofrontonasal dysplasia (ORPHA:1520, frequent)
- EFTUD2: mandibulofacial dysostosis-microcephaly syndrome (OMIM:610536)
- EHMT1: Kleefstra syndrome 1 (OMIM:610253, 33/124); Kleefstra syndrome due to a point mutation (ORPHA:261652, occasional); Kleefstra syndrome due to 9q34 microdeletion (ORPHA:96147, frequent)
- EIF2AK2: leukoencephalopathy, developmental delay, and episodic neurologic regression syndrome (OMIM:618877, 2/9)
- EIF2AK3: Wolcott-Rallison syndrome (OMIM:226980); Wolcott-Rallison syndrome (ORPHA:1667, occasional)
- EIF2S3: MEHMO syndrome (ORPHA:85282, very frequent); MEHMO syndrome (OMIM:300148, 9/9)
- EIF3F (eukaryotic translation initiation factor 3 subunit F): intellectual developmental disorder, autosomal recessive 67 (OMIM:618295, 6/19)
- EIF4A2: neurodevelopmental disorder with hypotonia and speech delay, with or without seizures (OMIM:620455, 2/2)
- EIF4H: Williams syndrome (ORPHA:904, frequent)
- ELAC2: combined oxidative phosphorylation defect type 17 (OMIM:615440, 1/5)
- ELN: Autosomal dominant cutis laxa (ORPHA:90348, occasional); Williams syndrome (ORPHA:904, frequent)
- ELOVL4: ichthyosis, spastic quadriplegia, and impaired intellectual development (OMIM:614457, occasional)
- EMG1: Bowen-Conradi syndrome (OMIM:211180); Bowen-Conradi syndrome (ORPHA:1270, very frequent)
- EMILIN1: arterial tortuosity-bone fragility syndrome (OMIM:620908, 1/6)
- EN1: ENDOVE SYNDROME, LIMB-BRAIN TYPE (OMIM:619218, 1/1)
- ENTPD1: hereditary spastic paraplegia 64 (OMIM:615683, 2/4); Autosomal recessive spastic paraplegia type 64 (ORPHA:401810, frequent)
- EP300: Rubinstein-Taybi syndrome due to EP300 haploinsufficiency (OMIM:613684, 12/12); Rubinstein-Taybi syndrome due to CREBBP mutations (OMIM:180849, 7/9)
- EPG5: neurodevelopmental disorder with parkinsonism or other movement abnormalities (OMIM:621506, 5/21); Vici syndrome (OMIM:242840, 14/27)
- EPRS1: leukodystrophy, hypomyelinating, 15 (OMIM:617951, 1/4)
- ERCC1: COFS syndrome (ORPHA:1466, very frequent); cerebrooculofacioskeletal syndrome 4 (OMIM:610758, 2/2)
- ERCC2: COFS syndrome (ORPHA:1466, very frequent); Trichothiodystrophy (ORPHA:33364, occasional); cerebrooculofacioskeletal syndrome 2 (OMIM:610756, 1/1); 4 more
- ERCC3 (ERCC excision repair 3, TFIIH core complex helicase subunit): Trichothiodystrophy (ORPHA:33364, occasional); Xeroderma pigmentosum-Cockayne syndrome complex (ORPHA:220295, very frequent); xeroderma pigmentosum group B (OMIM:610651); 1 more
- ERCC4: Fanconi anemia complementation group Q (OMIM:615272, 1/2); Fanconi anemia (ORPHA:84, frequent); Xeroderma pigmentosum-Cockayne syndrome complex (ORPHA:220295, very frequent); 3 more
- ERCC5: cerebrooculofacioskeletal syndrome 3 (OMIM:616570, 5/5); COFS syndrome (ORPHA:1466, very frequent); Xeroderma pigmentosum-Cockayne syndrome complex (ORPHA:220295, very frequent); 2 more
- ERCC6: Cockayne syndrome type 2 (OMIM:133540, 3/3); COFS syndrome (ORPHA:1466, very frequent); cerebrooculofacioskeletal syndrome 1 (OMIM:214150, 3/3); 1 more
- ERCC6L2: pancytopenia-developmental delay syndrome (OMIM:615715, 2/3)
- ERCC8: Cockayne syndrome type 1 (OMIM:216400, 11/12)
- ERLIN1: Juvenile amyotrophic lateral sclerosis (ORPHA:300605, occasional)
- ESAM (endothelial cell adhesion molecule): neurodevelopmental disorder with intracranial hemorrhage, seizures, and spasticity (OMIM:620371, 4/11)
- ESCO2: Juberg-Hayward syndrome (ORPHA:2319, very frequent); Roberts-SC phocomelia syndrome (OMIM:268300, 5/6); Juberg-Hayward Syndrome (OMIM:216100); 1 more
- ESS2: velocardiofacial syndrome (OMIM:192430)
- EXOC7: neurodevelopmental disorder with seizures and brain atrophy (OMIM:619072, 2/8)
- EXOC8: neurodevelopmental disorder with microcephaly, seizures, and brain atrophy (OMIM:619076, 3/3)
- EXOSC1: pontocerebellar hypoplasia, type 1F (OMIM:619304, 1/1)
- EXOSC5: cerebellar ataxia, brain abnormalities, and cardiac conduction defects (OMIM:619576, 2/2)
- EXOSC9 (exosome component 9): pontocerebellar hypoplasia, type 1D (OMIM:618065, 1/3)
- EXT1: Trichorhinophalangeal syndrome type 2 (ORPHA:502, occasional)
- EXT2: Seizures-scoliosis-macrocephaly syndrome (ORPHA:466926, occasional); seizures-scoliosis-macrocephaly syndrome (OMIM:616682)
- EXTL3 (exostosin like glycosyltransferase 3): immunoskeletal dysplasia with neurodevelopmental abnormalities (OMIM:617425, 3/4); Skeletal dysplasia-T-cell immunodeficiency-developmental delay syndrome (ORPHA:508533, frequent)
- FAAP100: Fanconi anemia (ORPHA:84, frequent)
- FAM20C: Osteosclerotic bone dysplasia (ORPHA:1832, very frequent); lethal osteosclerotic bone dysplasia (OMIM:259775)
- FANCA: Fanconi anemia (ORPHA:84, frequent); Fanconi anemia complementation group A (OMIM:227650)
- FANCB: Fanconi anemia (ORPHA:84, frequent)
- FANCC (FA complementation group C): Fanconi anemia (ORPHA:84, frequent); Fanconi anemia complementation group C (OMIM:227645)
- FANCD2: Fanconi anemia (ORPHA:84, frequent); Fanconi anemia complementation group D2 (OMIM:227646, 25/28)
- FANCE: Fanconi anemia (ORPHA:84, frequent); Fanconi anemia complementation group E (OMIM:600901)
- FANCF (FA complementation group F): Fanconi anemia (ORPHA:84, frequent); Fanconi anemia complementation group F (OMIM:603467, 2/4)
- FANCG: Fanconi anemia (ORPHA:84, frequent); Fanconi anemia complementation group G (OMIM:614082, 14/22)
- FANCI (FA complementation group I): Fanconi anemia (ORPHA:84, frequent); Fanconi anemia complementation group I (OMIM:609053, 3/3)
- FANCL: Fanconi anemia (ORPHA:84, frequent)
- FANCM: Fanconi anemia (ORPHA:84, frequent)
- FAR1: fatty acyl-CoA reductase 1 deficiency (OMIM:616154, 3/3)
- FARS2: combined oxidative phosphorylation defect type 14 (OMIM:614946, 2/2)
- FARSA: Rajab interstitial lung disease with brain calcifications 2 (OMIM:619013, 1/1)
- FARSB (phenylalanyl-tRNA synthetase subunit beta): Rajab interstitial lung disease with brain calcifications 1 (OMIM:613658, 8/8)
- FAT4: Cerebrofacioarticular syndrome (ORPHA:314679, occasional)
- FBLN5: Autosomal dominant cutis laxa (ORPHA:90348, occasional); cutis laxa, autosomal recessive, type 1A (OMIM:219100)
- FBN1 (fibrillin 1): Shprintzen-Goldberg syndrome (ORPHA:2462, occasional)
- FBXL3: intellectual disability, short stature, facial anomalies, and joint dislocations (OMIM:606220, 1/6)
- FBXL4 (F-box and leucine rich repeat protein 4): mitochondrial DNA depletion syndrome 13 (OMIM:615471, 30/63)
- FBXO11: intellectual developmental disorder with dysmorphic facies and behavioral abnormalities (OMIM:618089, 5/20)
- FBXO22: Tayoun-Maawali syndrome (OMIM:621184, 8/12)
- FBXO28 (F-box protein 28): Non-specific early-onset epileptic encephalopathy (ORPHA:442835, occasional)
- FBXW7: developmental delay, hypotonia, and impaired language (OMIM:620012, 2/35)
- FDXR: Optic atrophy-ataxia-peripheral neuropathy-global developmental delay syndrome (ORPHA:543470, occasional); multiple mitochondrial dysfunctions syndrome 9B (OMIM:620887, 5/12)
- FGD1: Aarskog-Scott syndrome, X-linked (OMIM:305400, 1/3)
- FGF12: Non-specific early-onset epileptic encephalopathy (ORPHA:442835, occasional)
- FGF8: Septopreoptic holoprosencephaly (ORPHA:280195, occasional); Semilobar holoprosencephaly (ORPHA:220386, frequent); Microform holoprosencephaly (ORPHA:280200, frequent); 3 more
- FGFR1: Semilobar holoprosencephaly (ORPHA:220386, frequent); Microform holoprosencephaly (ORPHA:280200, frequent); Trigonocephaly 1 (OMIM:190440); 2 more
- FGFR3: Severe achondroplasia-developmental delay-acanthosis nigricans syndrome (ORPHA:85165, frequent); camptodactyly-tall stature-scoliosis-hearing loss syndrome (OMIM:610474)
- FGFRL1: Wolf-Hirschhorn syndrome (OMIM:194190, frequent)
- FH: Fumaric aciduria (ORPHA:24, occasional); fumaric aciduria (OMIM:606812)
- FIG4: Yunis-Varon syndrome (OMIM:216340, 13/25); Bilateral parasagittal parieto-occipital polymicrogyria (ORPHA:208441, occasional)
- FIGLA: 46,XX gonadal dysgenesis (ORPHA:243, very rare)
- FILIP1: neuromuscular disorder, congenital, with dysmorphic facies (OMIM:620775, 5/9)
- FKBP6: Williams syndrome (ORPHA:904, frequent)
- FKRP: Congenital muscular dystrophy with intellectual disability (ORPHA:370968, frequent); Congenital muscular dystrophy without intellectual disability (ORPHA:370980, occasional); Congenital muscular dystrophy with cerebellar involvement (ORPHA:370959, frequent); 3 more
- FKTN: Congenital muscular dystrophy without intellectual disability (ORPHA:370980, occasional); muscular dystrophy-dystroglycanopathy (congenital with brain and eye anomalies), type A1 (OMIM:236670, 1/2); Walker-Warburg syndrome (ORPHA:899, occasional)
- FLCN: Potocki-Lupski syndrome (OMIM:610883)
- FLVCR1: neurodevelopmental disorder with microcephaly, absent speech, and hypotonia (OMIM:621060, 21/21)
- FLVCR2: proliferative vasculopathy and hydranencephaly-hydrocephaly syndrome (OMIM:225790)
- FOXG1: Non-specific early-onset epileptic encephalopathy (ORPHA:442835, occasional); FOXG1 syndrome due to 14q12 microdeletion (ORPHA:261144, very frequent)
- FOXH1: Septopreoptic holoprosencephaly (ORPHA:280195, occasional); Semilobar holoprosencephaly (ORPHA:220386, frequent); Microform holoprosencephaly (ORPHA:280200, frequent); 3 more
- FOXRED1: Isolated complex I deficiency (ORPHA:2609, occasional)
- FRA16E: chromosome 16p12.1 deletion syndrome (OMIM:136570, 7/20)
- FRAS1: Fraser syndrome 1 (OMIM:219000); Fraser syndrome (ORPHA:2052, occasional)
- FREM1: trigonocephaly 2 (OMIM:614485, 1/2)
- FREM2 (FRAS1 related extracellular matrix 2): Fraser syndrome (ORPHA:2052, occasional)
- FRMD4A: Severe intellectual disability-corpus callosum agenesis-facial dysmorphism-cerebellar ataxia syndrome (ORPHA:466688, frequent)
- FRYL: Pan-Chung-Bellen syndrome (OMIM:621049, 1/8)
- FSHR: 46,XX gonadal dysgenesis (ORPHA:243, very rare)
- FTH1 (ferritin heavy chain 1): neurodegeneration with brain iron accumulation 9 (OMIM:620669, 4/5)
- FUS: Juvenile amyotrophic lateral sclerosis (ORPHA:300605, occasional)
- FUT8: congenital disorder of glycosylation with defective fucosylation 1 (OMIM:618005, 3/3)
- FZD4: Familial exudative vitreoretinopathy (ORPHA:891, occasional)
- FZR1: Non-specific early-onset epileptic encephalopathy (ORPHA:442835, occasional)
- G6PC3: autosomal recessive severe congenital neutropenia due to G6PC3 deficiency (OMIM:612541, 2/12)
- GABBR2: Non-specific early-onset epileptic encephalopathy (ORPHA:442835, occasional); neurodevelopmental disorder with poor language and loss of hand skills (OMIM:617903)
- GABRA1: developmental and epileptic encephalopathy, 19 (OMIM:615744, 1/1)
- GABRA2 (gamma-aminobutyric acid type A receptor subunit alpha2): Non-specific early-onset epileptic encephalopathy (ORPHA:442835, occasional); developmental and epileptic encephalopathy, 78 (OMIM:618557, 11/15)
- GABRA5: Non-specific early-onset epileptic encephalopathy (ORPHA:442835, occasional)
- GABRB2: Non-specific early-onset epileptic encephalopathy (ORPHA:442835, occasional)
- GABRD: 1p36 deletion syndrome (ORPHA:1606, frequent)
- GABRG2 (gamma-aminobutyric acid type A receptor subunit gamma2): Non-specific early-onset epileptic encephalopathy (ORPHA:442835, occasional)
- GALK1: Galactokinase deficiency (ORPHA:79237, very rare)
- GALNT2: congenital disorder of glycosylation, type iit (OMIM:618885, 2/7)
- GAS1: Septopreoptic holoprosencephaly (ORPHA:280195, occasional); Semilobar holoprosencephaly (ORPHA:220386, frequent); Microform holoprosencephaly (ORPHA:280200, frequent); 3 more
- GATA1 (GATA binding protein 1): Diamond-Blackfan anemia (ORPHA:124, very rare)
- GATA4: 8p23.1 microdeletion syndrome (ORPHA:251071, frequent)
- GATA6: heart defects, congenital, and other congenital anomalies (OMIM:600001, occasional)
- GBA1: Gaucher disease perinatal lethal (OMIM:608013)
- GEMIN4: neurodevelopmental disorder with microcephaly, cataracts, and renal abnormalities (OMIM:617913, 3/3)
- GET4: congenital disorder of glycosylation, type IIy (OMIM:620200, 1/1)
- GFM1: Hepatoencephalopathy due to combined oxidative phosphorylation defect type 1 (ORPHA:137681, occasional); hepatoencephalopathy due to combined oxidative phosphorylation defect type 1 (OMIM:609060, 1/2)
- GFM2: Combined oxidative phosphorylation defect type 39 (ORPHA:565624, occasional); combined oxidative phosphorylation deficiency 39 (OMIM:618397, 2/2)
- GINS1: combined immunodeficiency due to GINS1 deficiency (OMIM:617827, 2/5)
- GJA1: Erythrokeratodermia variabilis (ORPHA:317, very frequent); oculodentodigital dysplasia (OMIM:164200)
- GJA5: chromosome 1q21.1 deletion syndrome (OMIM:612474, 14/21)
- GJA8: chromosome 1q21.1 deletion syndrome (OMIM:612474, 14/21)
- GJB3 (gap junction protein beta 3): Erythrokeratodermia variabilis (ORPHA:317, very frequent)
- GJB4: Erythrokeratodermia variabilis (ORPHA:317, very frequent)
- GLE1: lethal arthrogryposis-anterior horn cell disease syndrome (OMIM:611890, very rare)
- GLI2: holoprosencephaly 9 (OMIM:610829, 2/11); Septopreoptic holoprosencephaly (ORPHA:280195, occasional); Semilobar holoprosencephaly (ORPHA:220386, frequent); 4 more
- GLYCTK: D-glyceric aciduria (ORPHA:941, frequent); D-glyceric aciduria (OMIM:220120, 2/4)
- GMNN: Meier-Gorlin syndrome 6 (OMIM:616835); Ear-patella-short stature syndrome (ORPHA:2554, very frequent)
- GMPPA: Triple A syndrome (ORPHA:869, occasional)
- GMPPB: Congenital muscular dystrophy with intellectual disability (ORPHA:370968, frequent); Congenital muscular dystrophy with cerebellar involvement (ORPHA:370959, frequent); GMPPB-related limb-girdle muscular dystrophy R19 (ORPHA:363623, occasional); 3 more
- GNAO1: neurodevelopmental disorder with involuntary movements (OMIM:617493, very rare); Early infantile developmental and epileptic encephalopathy (ORPHA:1934, very rare)
- GNB1: Global developmental delay-neuro-ophthalmological abnormalities-seizures-intellectual disability syndrome (ORPHA:488613)
- GNE: Juvenile amyotrophic lateral sclerosis (ORPHA:300605, occasional)
- GNPAT: rhizomelic chondrodysplasia punctata type 2 (OMIM:222765)
- GNPTAB: mucolipidosis type III, alpha/beta (OMIM:252600, 1/1)
- GOLGA2: developmental delay with hypotonia, myopathy, and brain abnormalities (OMIM:620240, 2/2)
- GON7: Galloway-Mowat syndrome (ORPHA:2065, very frequent)
- GORAB: geroderma osteodysplasticum (OMIM:231070, 3/8)
- GP1BB: 22q11.2 deletion syndrome (ORPHA:567, occasional)
- GPKOW: Lethal intrauterine growth restriction-cortical malformation-congenital contractures syndrome (ORPHA:2570, very frequent)
- GPT2: glutamate pyruvate transaminase 2 deficiency (OMIM:616281, 16/17); Postnatal microcephaly-infantile hypotonia-spastic diplegia-dysarthria-intellectual disability syndrome (ORPHA:477673, frequent)
- GRIA4: neurodevelopmental disorder with or without seizures and gait abnormalities (OMIM:617864, 1/5)
- GRIK2: neurodevelopmental disorder with impaired language and ataxia and with or without seizures (OMIM:619580, 1/1)
- GRIN1: Early infantile developmental and epileptic encephalopathy (ORPHA:1934, very rare); neurodevelopmental disorder with or without hyperkinetic movements and seizures, autosomal dominant (OMIM:614254, 2/4); developmental and epileptic encephalopathy 101 (OMIM:619814, 1/3); 1 more
- GRIN2B (glutamate ionotropic receptor NMDA type subunit 2B): developmental and epileptic encephalopathy, 27 (OMIM:616139, very rare); intellectual developmental disorder, autosomal dominant 6, with or without seizures (OMIM:613970, 1/6)
- GRIN2D: Non-specific early-onset epileptic encephalopathy (ORPHA:442835, occasional); developmental and epileptic encephalopathy, 46 (OMIM:617162, 1/2)
- GRIP1: Fraser syndrome (ORPHA:2052, occasional)
- GRM7: Early infantile developmental and epileptic encephalopathy (ORPHA:1934, very rare); neurodevelopmental disorder with seizures, hypotonia, and brain imaging abnormalities (OMIM:618922, 8/8)
- GSC: short stature-auditory canal atresia-mandibular hypoplasia-skeletal anomalies syndrome (OMIM:602471, 2/4)
- GTF2E2: trichothiodystrophy 6, nonphotosensitive (OMIM:616943, 2/2); Trichothiodystrophy (ORPHA:33364, occasional)
- GTF2H4: (OMIM:621435, 1/1)
- GTF2H5: Trichothiodystrophy (ORPHA:33364, occasional)
- GTF2I: Williams syndrome (ORPHA:904, frequent)
- GTF2IRD1: Williams syndrome (ORPHA:904, frequent)
- GTF2IRD2: Williams syndrome (ORPHA:904, frequent)
- GTF3C3: neurodevelopmental disorder with dysmorphic facies, brain anomalies, and seizures (OMIM:621201, 5/12)
- GTPBP2: Jaberi-Elahi syndrome (OMIM:617988, 3/3)
- H3-3A: Bryant-Li-Bhoj neurodevelopmental syndrome 1 (OMIM:619720, 8/33)
- H3-3B: Bryant-Li-Bhoj neurodevelopmental syndrome 2 (OMIM:619721, 8/13)
- H4C3: Tessadori-van Haaften neurodevelopmental syndrome 1 (OMIM:619758, 3/3)
- H4C5: Tessadori-Van Haaften neurodevelopmental syndrome 3 (OMIM:619950, 1/17)
- HAAO (3-hydroxyanthranilate 3,4-dioxygenase): vertebral, cardiac, renal, and limb defects syndrome 1 (OMIM:617660, 2/2)
- HACE1: Spastic paraplegia-severe developmental delay-epilepsy syndrome (ORPHA:464282, occasional); spastic paraplegia-severe developmental delay-epilepsy syndrome (OMIM:616756, occasional)
- HBA1: Alpha-thalassemia-intellectual disability syndrome linked to chromosome 16 (ORPHA:98791, frequent)
- HBA2: Alpha-thalassemia-intellectual disability syndrome linked to chromosome 16 (ORPHA:98791, frequent)
- HCCS: Microphthalmia with linear skin defects syndrome (ORPHA:2556, occasional); linear skin defects with multiple congenital anomalies 1 (OMIM:309801, 1/8)
- HCFC1: methylmalonic acidemia with homocystinuria, type cblX (OMIM:309541, 7/14)
- HCN1: Non-specific early-onset epileptic encephalopathy (ORPHA:442835, occasional); generalized epilepsy with febrile seizures plus, type 10 (OMIM:618482, 2/19)
- HDAC4: 2q37 microdeletion syndrome (ORPHA:1001, frequent)
- HDAC8: Cornelia de Lange syndrome 5 (OMIM:300882); Cornelia de Lange syndrome (ORPHA:199, very frequent)
- HEATR3 (HEAT repeat containing 3): Diamond-Blackfan anemia 21 (OMIM:620072, 1/6); Diamond-Blackfan anemia (ORPHA:124, very rare)
- HES7: Autosomal recessive spondylocostal dysostosis (ORPHA:2311, occasional)
- HHAT: Chondrodysplasia-difference of sex development syndrome (ORPHA:1422, very frequent); chondrodysplasia-pseudohermaphroditism syndrome (OMIM:600092, 4/4)
- HIRA: 22q11.2 deletion syndrome (ORPHA:567, occasional)
- HIVEP2: intellectual developmental disorder, autosomal dominant 43 (OMIM:616977, 1/3)
- HMGA2: 12q14 microdeletion syndrome (ORPHA:94063, occasional)
- HMGB3: X-linked colobomatous microphthalmia-microcephaly-intellectual disability-short stature syndrome (OMIM:300915, 3/4)
- HMGCL: 3-hydroxy-3-methylglutaric aciduria (ORPHA:20, very rare); 3-hydroxy-3-methylglutaric aciduria (OMIM:246450, 1/34)
- HNMT: intellectual developmental disorder, autosomal recessive 51 (OMIM:616739)
- HNRNPC (heterogeneous nuclear ribonucleoprotein C): intellectual developmental disorder, autosomal dominant 74 (OMIM:620688, 3/13)
- HNRNPH1: neurodevelopmental disorder with craniofacial dysmorphism and skeletal defects (OMIM:620083, 1/1)
- HNRNPK: Neurodevelopmental disorder-craniofacial dysmorphism-cardiac defect-skeletal anomalies syndrome due to a point mutation (ORPHA:453504, frequent); Neurodevelopmental disorder-craniofacial dysmorphism-cardiac defect-skeletal anomalies syndrome due to 9q21.3 microdeletion (ORPHA:352665, frequent)
- HNRNPU: developmental and epileptic encephalopathy, 54 (OMIM:617391); 1q44 microdeletion syndrome (ORPHA:238769, frequent)
- HPD: hawkinsinuria (OMIM:140350, 1/3)
- HPDL: neurodevelopmental disorder with progressive spasticity and brain white matter abnormalities (OMIM:619026, 9/12)
- HSD17B10: HSD10 disease, infantile type (ORPHA:391428, occasional)
- HSPG2: Dyssegmental dysplasia, Silverman-Handmaker type (ORPHA:1865, occasional); Silverman-Handmaker type dyssegmental dysplasia (OMIM:224410, 1/2); Schwartz-Jampel syndrome (ORPHA:800, occasional); 1 more
- HUWE1: intellectual developmental disorder, X-linked, syndromic, Turner type (OMIM:309590)
- HYAL2: Muggenthaler-Chowdhury-Chioza syndrome (OMIM:621063, 2/13)
- IARS1: Growth delay-intellectual disability-hepatopathy syndrome (ORPHA:541423, occasional)
- IBA57: Multiple mitochondrial dysfunctions syndrome type 3 (ORPHA:363424, occasional); multiple mitochondrial dysfunctions syndrome 3 (OMIM:615330, 2/2)
- IFIH1: Aicardi-Goutières syndrome (ORPHA:51, frequent); Aicardi-Goutieres syndrome 7 (OMIM:615846, 2/5)
- IFT140: short-rib thoracic dysplasia 9 with or without polydactyly (OMIM:266920, 3/11)
- IFT74: Bardet-Biedl syndrome 22 (OMIM:617119, 1/1)
- IGF1: Growth delay due to insulin-like growth factor type 1 deficiency (ORPHA:73272, very frequent); growth delay due to insulin-like growth factor type 1 deficiency (OMIM:608747, 1/1)
- IGF1R: Growth delay due to insulin-like growth factor I resistance (ORPHA:73273, frequent); growth delay due to insulin-like growth factor I resistance (OMIM:270450, 1/4)
- IKBKG: incontinentia pigmenti (OMIM:308300); Incontinentia pigmenti (ORPHA:464, occasional)
- IKZF2: ICHAD syndrome (OMIM:621234, 1/1)
- INPP5E: Joubert syndrome 1 (OMIM:213300, 1/7)
- INPP5K: muscular dystrophy, congenital, with cataracts and impaired intellectual development (OMIM:617404, 2/12)
- INSR: Donohue syndrome (ORPHA:508, occasional)
- INTS11: neurodevelopmental disorder with motor and language delay, ocular defects, and brain abnormalities (OMIM:620428, 10/10)
- INTS8: neurodevelopmental disorder with cerebellar hypoplasia and spasticity (OMIM:618572, 3/3)
- IPO8: VISS syndrome (OMIM:619472, 1/9)
- IQSEC1: intellectual developmental disorder with short stature and behavioral abnormalities (OMIM:618687, 2/5)
- ISCA1: multiple mitochondrial dysfunctions syndrome 5 (OMIM:617613, very rare)
- ITGA3: epidermolysis bullosa, junctional 7, with interstitial lung disease and nephrotic syndrome (OMIM:614748)
- ITGAV: immune dysregulation, neurodevelopmental defects, and colitis (OMIM:621375, 1/1)
- ITGB6: Alopecia-intellectual disability syndrome (ORPHA:2850, very frequent)
- ITPA: developmental and epileptic encephalopathy, 35 (OMIM:616647, 5/7)
- ITPR1: spinocerebellar ataxia type 29 (OMIM:117360, 3/4)
- ITPR3: immunodeficiency 133 (OMIM:621254, 1/1)
- JARID2: developmental delay with variable intellectual disability and dysmorphic facies (OMIM:620098, 1/12)
- JKAMP (JNK1/MAPK8 associated membrane protein): neurodevelopmental disorder with seizures and impaired intellectual and language development (OMIM:621533, 2/2)
- JMJD1C: 22q11.2 deletion syndrome (ORPHA:567, occasional)
- JPH1: congenital myopathy 25 (OMIM:620964, 1/1)
- KANSL1: Koolen-de Vries syndrome (OMIM:610443, 1/22)
- KARS1: leukoencephalopathy, progressive, infantile-onset, with or without deafness (OMIM:619147, 1/1)
- KAT5: neurodevelopmental disorder with dysmorphic facies, sleep disturbance, and brain abnormalities (OMIM:619103, 2/3)
- KAT6A: KAT6-related intellectual disability-craniofacial anomalies-cardiac defects syndrome (ORPHA:457193, very frequent); autosomal dominant intellectual disability-craniofacial anomalies-cardiac defects syndrome (OMIM:616268, 5/5)
- KAT6B: Genitopatellar syndrome (ORPHA:85201, very frequent); genitopatellar syndrome (OMIM:606170, 19/19); blepharophimosis - intellectual disability syndrome, SBBYS type (OMIM:603736); 1 more
- KATNB1: lissencephaly 6 with microcephaly (OMIM:616212, 5/5)
- KCNA1: Early infantile developmental and epileptic encephalopathy (ORPHA:1934, very rare)
- KCNA2: Non-specific early-onset epileptic encephalopathy (ORPHA:442835, occasional)
- KCNA4: microcephaly, cataracts, impaired intellectual development, and dystonia with abnormal striatum (OMIM:618284, 4/4)
- KCNAB2: 1p36 deletion syndrome (ORPHA:1606, frequent)
- KCNB1: Non-specific early-onset epileptic encephalopathy (ORPHA:442835, occasional)
- KCNC2: Non-specific early-onset epileptic encephalopathy (ORPHA:442835, occasional)
